Organism: Homo sapiens
Source: Enrichr library Azimuth 2023
Set type: marker genes of a cell type
Resource: https://azimuth.hubmapconsortium.org/

Genes (9):
- AMPD1 (adenosine monophosphate deaminase 1)
- CHPF (chondroitin polymerizing factor)
- FNDC3B (fibronectin type III domain containing 3B)
- ITM2C (integral membrane protein 2C)
- LINC00582 (long independently transcribed non-coding RNA 582)
- SDC1 (syndecan 1)
- SLAMF7 (SLAM family member 7)
- TENT5C (terminal nucleotidyltransferase 5C)
- TMEM45A (transmembrane protein 45A)

Gene list: Tonsil-L2-Mature IgG+ PC
